adult locomotory behavior
Drosophila melanogaster, Gene Ontology annotations

Locomotory behavior in a fully developed and mature organism.

Identifier: GO:0008344
Synonyms: adult locomotory behaviour
Parent terms: is a locomotory behavior; is a adult behavior
Child terms with annotated genes: adult walking behavior (14); flight behavior (17); jump response (5)
Aspect: biological process
Evidence codes: IBA biological aspect of ancestor; IEA electronic annotation; IGI genetic interaction; IMP mutant phenotype

Genes annotated directly (55):
- Adar (Adenosine deaminase acting on RNA): involved in, IMP PMID:10966106; IMP PMID:11254668
- Atpalpha (Na pump alpha subunit): involved in, IMP PMID:12598616; IMP PMID:19455355
- brp (bruchpilot): involved in, IMP PMID:16543132
- BTBD9 (BTB (POZ) domain containing 9): involved in, IMP PMID:22658601; IBA; IEA
- cac (cacophony): involved in, IGI with comt PMID:10790395; IMP PMID:9504928
- CASK (CASK): involved in, IMP PMID:21059886
- caz (cabeza): involved in, IMP PMID:21881207; IMP PMID:22443542; IMP PMID:30092221
- CCKLR-17D1 (Cholecystokinin-like receptor at 17D1): involved in, IMP PMID:23770020
- CCKLR-17D3 (Cholecystokinin-like receptor at 17D3): involved in, IMP PMID:23770020
- Cdk5 (Cyclin-dependent kinase 5): involved in, IMP PMID:19263480
- Cdk5alpha (Cdk5 activator-like protein): involved in, IMP PMID:17368005
- Cirl (Calcium-independent receptor for alpha-latrotoxin): involved in, IMP PMID:25962619
- DAT (Dopamine transporter): involved in, IMP PMID:25962619
- dati (datilografo): involved in, IMP PMID:25291190
- DCX-EMAP (Doublecortin-domain-containing echinoderm-microtubule-associated protein): involved in, IMP PMID:20975667
- dila (dilatory): involved in, IMP PMID:21750193
- dj-1beta (dj-1beta): involved in, IMP PMID:16203113
- Dnaaf5 (Dynein axonemal assembly factor 5): involved in, IMP PMID:25232951
- dpn (deadpan): involved in, IMP PMID:1525829
- Dsk (Drosulfakinin): involved in, IMP PMID:23770020
- Dysb (Dysbindin): involved in, IMP PMID:22049342
- Eaat1 (Excitatory amino acid transporter 1): involved in, IGI with wfs1 PMID:29357349
- EndoU (Endoribonuclease U-specific): involved in, IMP PMID:28139767
- fh (frataxin): involved in, IMP PMID:20460268
- Fitm (Fat storage inducing transmembrane protein): involved in, IMP PMID:28067622
- Fmr1 (Fragile X messenger ribonucleoprotein 1): involved in, IMP PMID:22087250
- FMRFa (FMRFamide): involved in, IMP PMID:23770020
- FMRFaR (FMRFamide Receptor): acts upstream of or within positive effect, IMP PMID:24098151 | involved in, IMP PMID:23770020
- Gba1a (Glucocerebrosidase 1a): involved in, IGI with Gba1b PMID:27019408
- Gba1b (Glucocerebrosidase 1b): involved in, IGI with Gba1a PMID:27019408
- Gem2 (Gemin 2): involved in, IMP PMID:24391840
- Gem3 (Gemin 3): involved in, IMP PMID:24391840
- Marf (Mitochondrial assembly regulatory factor): involved in, IMP PMID:24469638
- Mgat1 (Mannosyl (alpha-1,3-)-glycoprotein beta-1,2-N-acetylglucosaminyltransferase): involved in, IMP PMID:16522637
- Ms (Myosuppressin): involved in, IMP PMID:23770020
- MsR1 (Myosuppressin receptor 1): involved in, IMP PMID:23770020
- MsR2 (Myosuppressin receptor 2): involved in, IMP PMID:23770020
- na (narrow abdomen): involved in, IMP PMID:12498692
- Nf1 (Neurofibromin 1): involved in, IMP PMID:25962619
- ninaE (neither inactivation nor afterpotential E): involved in, IMP PMID:16111941
- norpA (no receptor potential A): involved in, IMP PMID:16111941; IEA
- park (parkin): involved in, IMP PMID:17687034; IMP PMID:24852371
- Plc21C (Phospholipase C at 21C): involved in, IEA
- ple (pale): involved in, IMP PMID:12036114
- Pp1-87B (Protein phosphatase 1 at 87B): involved in, IMP PMID:8382739
- rig (rigor mortis): involved in, IMP PMID:24391840
- shep (alan shepard): involved in, IMP PMID:24931409
- spas (spastin): involved in, IEA
- TBPH (TAR DNA-binding protein-43 homolog): involved in, IMP PMID:19379745; IMP PMID:21881207
- TfAP-2 (Transcription factor AP-2): involved in, IMP PMID:24142897
- Trhn (Tryptophan hydroxylase neuronal): acts upstream of, IMP PMID:17376153
- tutl (turtle): involved in, IMP PMID:11312296
- twz (tiwaz): involved in, IMP PMID:24142897
- wfs1 (wolfram syndrome 1): involved in, IGI with Eaat1 PMID:29357349; IMP PMID:29357349
- Zip42C.1 (Zinc/iron regulated transporter-related protein 42C.1): involved in, IMP PMID:22570624

Further genes annotated to more specific terms (25):
acj6 ben btv Eb1 ebo ey Galphaq Gpdh1 Gpo1 hiw iav Itpr mbm nAChRalpha7 nan Nlg2 oc Sema2a SERCA shakB sim tay Tbh Tk Trpgamma
